response to osmotic stress
Danio rerio, Gene Ontology annotations

Any process that results in a change in state or activity of a cell or an organism (in terms of movement, secretion, enzyme production, gene expression, etc.) as a result of a stimulus indicating an increase or decrease in the concentration of solutes outside the organism or cell.

Identifier: GO:0006970
Synonyms: osmotic response; osmotic stress response
Parent terms: is a response to stress; is a response to abiotic stimulus
Child terms with annotated genes: hypotonic response (5); hyperosmotic response (3); response to salt stress (8); cellular response to osmotic stress (4)
Aspect: biological process
Evidence codes: IMP mutant phenotype

Genes annotated directly (1):
- trpv4 (transient receptor potential cation channel, subfamily V, member 4): acts upstream of or within, IMP PMID:26673139

Further genes annotated to more specific terms (12):
ca2, cahz, dclk2a, gal, ninj1, nupr1b, slc26a4, slc26a6.1, slc31a1, slc9a2, stk39, trpv6
